# DNA protection

Organism: Caenorhabditis elegans
Source: Gene Ontology annotations
Aspect: biological process
Evidence codes: IMP mutant phenotype

Any process in which DNA is protected from damage by, for example, oxidative stress.

Genes annotated directly (2):
- hda-2 (Putative histone deacetylase 2): involved in, IMP PMID:12600937
- hda-3 (Histone deacetylase): involved in, IMP PMID:12600937

Identifier: GO:0042262
Parent terms: is a DNA metabolic process; is a cellular response to stress
